Phenotype: abnormal liver physiology
Species: Mus musculus
Database: Mouse Genome Informatics, Mammalian Phenotype annotations of single-gene genotypes
Description: any functional anomaly of the bile-secreting organ that is important for detoxification, for fat, carbohydrate, and protein metabolism, and for glycogen storage
Identifier: MP:0000609
Synonyms: abnormal hepatic function; abnormal hepatic physiology; abnormal liver function
Parent terms: is a abnormal hepatobiliary system physiology
Child terms with annotated genes: jaundice (16); liver inflammation (153); abnormal liver regeneration (27); decreased liver function (7); liver failure (8); portal hypertension (2); liver hemorrhage (33); intrahepatic cholestasis (5); abnormal oval cell physiology (6); abnormal hepatocyte physiology (115)

Genes whose perturbation gives this phenotype (125):
- Abca5 (ATP-binding cassette, sub-family A member 5): Abca5<tm1Akya>/Abca5<tm1Akya> PMID:15870284
- Abcb10 (ATP-binding cassette, sub-family B member 10): Abcb10<tm1.2Tafu>/Abcb10<tm1.2Tafu> PMID:24421385
- Abcc2 (ATP-binding cassette, sub-family C member 2): Abcc2<tm1Ahs>/Abcc2<tm1Ahs> PMID:16611851; Abcc2<tm1Dgen>/Abcc2<tm1Dgen> PMID:16421286
- Abcg5 (ATP binding cassette subfamily G member 5): Abcg5<tm1Plo>/Abcg5<tm1Plo> PMID:14699507; Abcg5<tm1Plo>/Abcg5<tm1Plo> PMID:16614371
- Acox1 (acyl-Coenzyme A oxidase 1, palmitoyl): Acox1<tm1Jkr>/Acox1<tm1Jkr> PMID:8798738
- Agrp (agouti related neuropeptide): Agrp<tm1Dgen>/Agrp<tm1Dgen> PMID:23864684
- Ahr (aryl-hydrocarbon receptor): Ahr<tm1Gonz>/Ahr<tm1Gonz> PMID:7732381
- Ak6 (adenylate kinase 6): Ak6<tm1.1Zhexf>/Ak6<+> PMID:27477389
- Angptl3 (angiopoietin-like 3): Angptl3<tm1Kfuj>/Angptl3<tm1Kfuj> PMID:16508209
- Apoa1 (apolipoprotein A-I): Apoa1<tm2(APOA1)Prli>/Apoa1<tm2(APOA1)Prli> PMID:12471038; Apoa1<tm1(APOA1)Prli>/Apoa1<tm2(APOA1)Prli> PMID:12471038
- Apoe (apolipoprotein E): Apoe<tm1Unc>/Apoe<tm1Unc> PMID:15566430
- Arih2 (ariadne RBR E3 ubiquitin protein ligase 2): Arih2<tm1Mak>/Arih2<tm1Mak> PMID:23179078
- Arv1 (ARV1 homolog, fatty acid homeostasis modulator): Arv1<tm1.2Geno>/Arv1<tm1.2Geno> PMID:29491146
- As3mt (arsenite methyltransferase): As3mt<tm1Djth>/As3mt<tm1Djth> PMID:19691357
- Asgr1 (asialoglycoprotein receptor 1): Asgr1<tm1Ishi>/Asgr1<tm1Ishi> PMID:11278827
- Atp8b1 (ATPase, class I, type 8B, member 1): Atp8b1<tm1Nbf>/Atp8b1<tm1Nbf> PMID:14976163
- Bbs4 (Bardet-Biedl syndrome 4): Bbs4<Gt1Nk>/Bbs4<Gt1Nk> PMID:16794820
- Bcs1l (BCS1 homolog, ubiquinol-cytochrome c reductase complex chaperone): Bcs1l<tm1.1Levp>/Bcs1l<tm1.1Levp> PMID:28424480
- Bloc1s4 (biogenesis of lysosomal organelles complex-1, subunit 4, cappuccino): Bloc1s4<cno>/Bloc1s4<cno> PMID:11110696
- C1qtnf2 (C1q and tumor necrosis factor related protein 2): C1qtnf2<tm1Lex>/C1qtnf2<tm1Lex> PMID:31439668
- C1qtnf9 (C1q and tumor necrosis factor related protein 9): C1qtnf9<tm1(KOMP)Vlcg>/C1qtnf9<tm1(KOMP)Vlcg> PMID:24473438
- C3 (complement component 3): C3<tm1Crr>/C3<tm1Crr> PMID:19620784
- Cav1 (caveolin 1, caveolae protein): Cav1<tm1Kur>/Cav1<tm1Kur> PMID:16973879; Cav1<tm1Mls>/Cav1<tm1Mls> PMID:22326219
- Ccar2 (cell cycle activator and apoptosis regulator 2): Ccar2<Gt(XN876)Byg>/Ccar2<Gt(XN876)Byg> PMID:20071779
- Cd36 (CD36 molecule): Cd36<tm1Mfe>/Cd36<tm1Mfe> PMID:18242221
- Cdk5rap3 (CDK5 regulatory subunit associated protein 3): Cdk5rap3<tm1b(EUCOMM)Hmgu>/Cdk5rap3<tm1b(EUCOMM)Hmgu> PMID:30635284
- Cebpa (CCAAT/enhancer binding protein alpha): Cebpa<tm5Nerl>/Cebpa<tm5Nerl> PMID:17290224; Cebpa<tm6Nerl>/Cebpa<tm6Nerl> PMID:17290224
- Clcn3 (chloride channel, voltage-sensitive 3): Clcn3<tm1Suc>/Clcn3<tm1Suc> PMID:12059962
- Cluh (clustered mitochondria homolog): Cluh<tm1.2Eir>/Cluh<tm1.2Eir> PMID:28188211
- Colgalt1 (collagen beta(1-O)galactosyltransferase 1): Colgalt1<tm1.1Gpt>/Colgalt1<+> PMID:31759980
- Cox6a1 (cytochrome c oxidase subunit 6A1): Cox6a1<tm1(KOMP)Wtsi>/Cox6a1<tm1(KOMP)Wtsi> PMID:25152455
- Crtc2 (CREB regulated transcription coactivator 2): Crtc2<tm1.1Khk>/Crtc2<tm1.1Khk> PMID:19583954
- Cygb (cytoglobin): Cygb<tm1Nka>/Cygb<tm1Nka> PMID:21684245
- Cyp19a1 (cytochrome P450, family 19, subfamily a, polypeptide 1): Cyp19a1<tm1Toda>/Cyp19a1<tm1Toda> PMID:10862797
- Cyp1a1 (cytochrome P450, family 1, subfamily a, polypeptide 1): Cyp1a1<tm1.1Dwn>/Cyp1a1<tm1.1Dwn> PMID:14980704
- Cyp1a2 (cytochrome P450, family 1, subfamily a, polypeptide 2): Cyp1a2<tm1Dwn>/Cyp1a2<tm1Dwn> PMID:14980704
- Cyp7a1 (cytochrome P450, family 7, subfamily a, polypeptide 1): Cyp7a1<tm1Rus>/Cyp7a1<tm1Rus> PMID:8663429
- Cyp8b1 (cytochrome P450, family 8, subfamily b, polypeptide 1): Cyp8b1<tm1Rus>/Cyp8b1<tm1Rus> PMID:12393855
- Cyth3 (cytohesin 3): Cyth3<tm2a(KOMP)Wtsi>/Cyth3<tm2a(KOMP)Wtsi> PMID:30837656
- Dbi (diazepam binding inhibitor): Dbi<tm1Smdp>/Dbi<tm1Smdp> PMID:24316079
- Dcaf11 (DDB1 and CUL4 associated factor 11): Dcaf11<tm1d(KOMP)Wtsi>/Dcaf11<tm1d(KOMP)Wtsi> PMID:38767782
- Dguok (deoxyguanosine kinase): Dguok<tm1.1Anka>/Dguok<tm1.1Anka> PMID:31127938
- Egr1 (early growth response 1): Egr1<tm1Jmi>/Egr1<tm1Jmi> PMID:17916644; Egr1<tm1Jmi>/Egr1<tm1Jmi> PMID:15940638
- Elovl5 (ELOVL fatty acid elongase 5): Elovl5<Gt(DTM098)Byg>/Elovl5<Gt(DTM098)Byg> PMID:18838740
- Ercc1 (excision repair cross-complementing rodent repair deficiency, complementation group 1): Ercc1<tm1Jhjh>/Ercc1<tm1Jhjh> PMID:15280420; Ercc1<tm1Dwm>/Ercc1<+> PMID:8275084
- Erfe (erythroferrone): Erfe<tm1Lex>/Erfe<tm1Lex> PMID:24880340; Erfe<tm1Lex>/Erfe<+> PMID:24880340
- Fah (fumarylacetoacetate hydrolase): Fah<tm1Mgo>/Fah<tm1Mgo> PMID:10518553; Fah<tm1Mgo>/Fah<tm1Mgo> PMID:18598944
- Fas (Fas cell surface death receptor): Fas<lpr>/Fas<lpr> PMID:10878371
- Fgf21 (fibroblast growth factor 21): Fgf21<tm1Emf>/Fgf21<tm1Emf> PMID:19819944
- Gba1 (glucosylceramidase beta 1): Gba1<tm2Ggb>/Gba1<tm2Ggb> PMID:14578207; Gba1<tm2Ggb>/Gba1<tm1Nsb> PMID:14578207; Gba1<tm3Ggb>/Gba1<tm3Ggb> PMID:14578207; 3 more
- Gcgr (glucagon receptor): Gcgr<em2Smoc>/Gcgr<em2Smoc> PMID:32677665
- Gclc (glutamate-cysteine ligase, catalytic subunit): Gclc<tm1Dwn>/Gclc<+> PMID:11118286
- Ghrh (growth hormone releasing hormone): Ghrh<tm1Salv>/Ghrh<tm1Salv> PMID:15155578
- Gjb1 (gap junction protein, beta 1): Gjb1<tm1Kwi>/Y PMID:8790370
- Glmp (glycosylated lysosomal membrane protein): Glmp<Gt(P084H04)Wrst>/Glmp<Gt(P084H04)Wrst> PMID:24487409
- Gpam (glycerol-3-phosphate acyltransferase, mitochondrial): Gpam<tm1.1Dali>/Gpam<tm1.1Dali> PMID:18339309
- Gramd1c (GRAM domain containing 1C): Gramd1c<tm1a(KOMP)Wtsi>/Gramd1c<tm1a(KOMP)Wtsi> PMID:38694206
- H2 (histocompatibility-2, MHC): H2<d>/H2<d> PMID:16423048; H2<b>/H2<d> PMID:16423048
- Hoga1 (4-hydroxy-2-oxoglutarate aldolase 1): Hoga1<tm2a(KOMP)Wtsi>/Hoga1<tm2a(KOMP)Wtsi> PMID:26428388
- Il10 (interleukin 10): Il10<tm1Cgn>/Il10<tm1Cgn> PMID:16709607
- Ilrun (inflammation and lipid regulator with UBA-like and NBR1-like domains): Ilrun<tm1a(KOMP)Wtsi>/Ilrun<tm1a(KOMP)Wtsi> PMID:32912065
- Insr (insulin receptor): Insr<tm1Shs>/Insr<+> PMID:15713666
- Jag1 (jagged 1): Jag1<Ndr>/Jag1<Ndr> PMID:29162437
- Jarid2 (jumonji and AT-rich interaction domain containing 2): Jarid2<jumonji>/Jarid2<jumonji> PMID:12915229
- Kl (klotho): Kl<kl>/Kl<kl> PMID:11095966
- Klb (klotho beta): Klb<tm1Yin>/Klb<tm1Yin> PMID:16075061
- Lbp (lipopolysaccharide binding protein): Lbp<tm1Buru>/Lbp<tm1Buru> PMID:11884468
- Ldlr (low density lipoprotein receptor): Ldlr<tm1Her>/Ldlr<tm1Her> PMID:16150825
- Letm1 (leucine zipper-EF-hand containing transmembrane protein 1): Letm1<Gt(DD0926)Wtsi>/Letm1<+> PMID:23716663; Letm1<Gt(CC0204)Wtsi>/Letm1<+> PMID:23716663
- Lpcat3 (lysophosphatidylcholine acyltransferase 3): Lpcat3<tm1c(EUCOMM)Wtsi>/Lpcat3<tm1c(EUCOMM)Wtsi> PMID:25806685
- Lrp5 (low density lipoprotein receptor-related protein 5): Lrp5<tm1Jsak>/Lrp5<tm1Jsak> PMID:12509515
- Lrp6 (low density lipoprotein receptor-related protein 6): Lrp6<Gt(LST067)Byg>/Lrp6<+> PMID:22232553
- Mapk9 (mitogen-activated protein kinase 9): Mapk9<tm1Flv>/Mapk9<tm1Flv> PMID:16571730
- Mark3 (MAP/microtubule affinity regulating kinase 3): Mark3<tm1Hpw>/Mark3<tm1Hpw> PMID:20733003
- Mat1a (methionine adenosyltransferase 1A): Mat1a<tm1Jmm>/Mat1a<tm1Jmm> PMID:11320206
- Mcm3 (minichromosome maintenance complex component 3): Mcm3<tm1.1Geno>/Mcm3<tm1.1Geno> PMID:26456157
- Mlxipl (MLX interacting protein-like): Mlxipl<tm1Kuy>/Mlxipl<tm1Kuy> PMID:15118080
- Mpzl3 (myelin protein zero-like 3): Mpzl3<tm1Tacz>/Mpzl3<tm1Tacz> PMID:23715724
- mt-Tl1 (tRNA leucine 1, mitochondrial): mt-Tl1<m1Jiha> PMID:35998911
- Mtfmt (mitochondrial methionyl-tRNA formyltransferase): Mtfmt<em1Heb>/Mtfmt<+> PMID:36983072
- Nadk2 (NAD kinase 2, mitochondrial): Nadk2<tm1a(EUCOMM)Wtsi>/Nadk2<tm1a(EUCOMM)Wtsi> PMID:28923496
- Nfe2l2 (nuclear factor, erythroid derived 2, like 2): Nfe2l2<tm1Ywk>/Nfe2l2<tm1Ywk> PMID:18059474
- Nono (non-POU-domain-containing, octamer binding protein): Nono<Gt(YHA266)Byg>/Y PMID:23267082
- Nos3 (nitric oxide synthase 3, endothelial cell): Nos3<tm1Plh>/Nos3<tm1Plh> PMID:18206129
- Nr0b2 (nuclear receptor subfamily 0, group B, member 2): Nr0b2<tm1Rus>/Nr0b2<tm1Rus> PMID:12062084
- Nr1h4 (nuclear receptor subfamily 1, group H, member 4): Nr1h4<tm1.1Mbj>/Nr1h4<tm1.1Mbj> PMID:23700488
- Nr3c1 (nuclear receptor subfamily 3, group C, member 1): Nr3c1<tm1Gsc>/Nr3c1<tm1Gsc> PMID:7628695
- Nsun2 (NOL1/NOP2/Sun domain family member 2): Nsun2<tm1a(EUCOMM)Wtsi>/Nsun2<tm1a(EUCOMM)Wtsi> PMID:24652767
- Pank1 (pantothenate kinase 1): Pank1<tm1.1Suja>/Pank1<tm1.1Suja> PMID:20559429
- Pemt (phosphatidylethanolamine N-methyltransferase): Pemt<tm1J>/Pemt<tm1J> PMID:12482759
- Pex2 (peroxisomal biogenesis factor 2): Pex2<tm1Plf>/Pex2<tm1Plf> PMID:14673138
- Ppargc1a (peroxisome proliferative activated receptor, gamma, coactivator 1 alpha): Ppargc1a<tm1Dpk>/Ppargc1a<tm1Dpk> PMID:15760270
- Pxmp2 (peroxisomal membrane protein 2): Pxmp2<tm1Jkh>/Pxmp2<tm1Jkh> PMID:19352492
- Pygl (liver glycogen phosphorylase): Pygl<tm1a(KOMP)Wtsi>/Pygl<tm1a(KOMP)Wtsi> PMID:31701076
- Rad18 (RAD18 E3 ubiquitin protein ligase): Rad18<tm1a(EUCOMM)Wtsi>/Rad18<tm1a(EUCOMM)Wtsi> PMID:24652767
- Rbp1 (retinol binding protein 1, cellular): Rbp1<tm1Ipc>/Rbp1<tm1Ipc> PMID:10487743
- Rhbdf2 (rhomboid 5 homolog 2): Rhbdf2<tm1Mak>/Rhbdf2<tm1Mak> PMID:22246778
- Sat1 (spermidine/spermine N1-acetyl transferase 1): Sat1<tm1Alh>/Sat1<tm1Alh> PMID:17189273
- Scarb1 (scavenger receptor class B, member 1): Scarb1<Hlb398>/Scarb1<Hlb398> PMID:19654867
- Scd2 (stearoyl-Coenzyme A desaturase 2): Scd2<tm1Myz>/Scd2<tm1Myz> PMID:16118274
- Sec24a (SEC24 homolog A, COPII coat complex component): Sec24a<tm1a(KOMP)Wtsi>/Sec24a<tm1a(KOMP)Wtsi> PMID:24652767
- Selenof (selenoprotein F): Selenof<tm1Vgla>/Selenof<tm1Vgla> PMID:21768092
- Senp1 (SUMO1/sentrin specific peptidase 1): Senp1<tm1.1Wami>/Senp1<tm1.1Wami> PMID:20457756
- Shmt1 (serine hydroxymethyltransferase 1 (soluble)): Shmt1<tm1.1Stov>/Shmt1<tm1.1Stov> PMID:18644786; Shmt1<tm1.1Stov>/Shmt1<+> PMID:18644786
- Sirt7 (sirtuin 7): Sirt7<tm1Fwa>/Sirt7<tm1Fwa> PMID:24210820
- Slc10a2 (solute carrier family 10, member 2): Slc10a2<tm1Pda>/Slc10a2<tm1Pda> PMID:12819193
- Slc13a5 (solute carrier family 13 (sodium-dependent citrate transporter), member 5): Slc13a5<tm1.2Helf>/Slc13a5<tm1.2Helf> PMID:21803289; Slc13a5<tm1.2Helf>/Slc13a5<+> PMID:21803289
- Slc22a1 (solute carrier family 22 (organic cation transporter), member 1): Slc22a1<tm1Ahs>/Slc22a1<tm1Ahs> PMID:11463829
- Slc26a1 (solute carrier family 26 (sulfate transporter), member 1): Slc26a1<tm1Mark>/Slc26a1<tm1Mark> PMID:20160351
- Slc27a5 (solute carrier family 27 (fatty acid transporter), member 5): Slc27a5<tm1Asta>/Slc27a5<tm1Asta> PMID:16618416
- Slc38a10 (solute carrier family 38, member 10): Slc38a10<tm1a(EUCOMM)Wtsi>/Slc38a10<tm1a(EUCOMM)Wtsi> PMID:24652767
- Slc40a1 (solute carrier family 40 (iron-regulated transporter), member 1): Slc40a1<tm1.1Mmfe>/Slc40a1<tm1.1Mmfe> PMID:25100063
- Slc43a2 (solute carrier family 43, member 2): Slc43a2<Gt(258C1)Cmhd>/Slc43a2<Gt(258C1)Cmhd> PMID:25480797
- Slco1b2 (solute carrier organic anion transporter family, member 1b2): Slco1b2<tm1Cdk>/Slco1b2<tm1Cdk> PMID:18296417
- Slu7 (SLU7 splicing factor homolog (S. cerevisiae)): Slu7<tm1a(KOMP)Wtsi>/Slu7<+> PMID:34170569
- Sod2 (superoxide dismutase 2, mitochondrial): Sod2<tm1Cje>/Sod2<tm1Cje> PMID:7493016
- Stat5b (signal transducer and activator of transcription 5B): Stat5b<tm1Jni>/Stat5b<tm1Jni> PMID:9630227; Stat5b<tm1Hwd>/Stat5b<tm1Hwd> PMID:9207075
- Sult1a1 (sulfotransferase family 1A, phenol-preferring, member 1): Sult1a1<tm1Glatt>/Sult1a1<tm1Glatt> PMID:24318996
- Tbc1d10a (TBC1 domain family, member 10a): Tbc1d10a<tm2a(EUCOMM)Wtsi>/Tbc1d10a<tm2a(EUCOMM)Wtsi> PMID:24652767
- Tlr4 (toll-like receptor 4): Tlr4<Lps-d>/Tlr4<Lps-d> PMID:15795240
- Tnf (tumor necrosis factor): Tnf<tm1Sek>/Tnf<tm1Sek> PMID:10878371
- Top1mt (DNA topoisomerase 1, mitochondrial): Top1mt<tm1.1Hlzh>/Top1mt<tm1.1Hlzh> PMID:22911747
- Tpd52l2 (tumor protein D52-like 2): Tpd52l2<tm1a(KOMP)Wtsi>/Tpd52l2<tm1a(KOMP)Wtsi> PMID:24652767
- Urah (urate (5-hydroxyiso-) hydrolase): Urah<plt2>/Urah<plt2> PMID:20823251
- Xylt2 (xylosyltransferase II): Xylt2<tm1Meh>/Xylt2<tm1Meh> PMID:17517600

Further genes annotated to more specific terms (266):
Serpinc1 Fga Pon3 Rela Rxra Prkdc Plg Lama4 Tk1 Cebpb Relb Lepr Pex1 Jund Nfkb1 Map3k14 Mrtfb Tnfrsf12a Abcg2 Ugt1a2 Adm2 Pip4k2c Il22 Nme1 fpw
Amfr Tgfbr2 Rhbdd3 Ifngr1 Krt18 Socs1 Il6 Tnfaip8l2 Ifng Ccr2 Bco2 Ccndbp1 Inha Mefv Efs Man2a1 Golm1 Sel1l Fbxl4 Lta Nrbf2 Gpr132 Tdg Ifnar1 Fkbp1a
Scara5 Invs Lyn Bcl6 Mta2 Clec4g Igf2 Faim Lpo Epor Fasl Adar Xbp1 Ramp2 Sidt2 Galt Spta1 Dennd1a Abcb11 Adm Hnf1a Entpd5 Crem Tcra-J Lmf1
Moap1 Ift88 Slc19a3 Il6ra Ppia Lig4 Timp3 Trp53 Polb Pkd1 Ptk2 Mir149 Sik3 Tnnt3 Nlrp1a Krt8 mpc295H Il2rb Atxn2 Nr1i2 Msmp Elovl6 Fech Degs1 Bin3
Ada Ncoa6 Cdk2 Zfp36 Plaur Aire Gys1 Ncoa5 Acox2 Eif6 Prf1 Slc25a17 Ces1d Meis2 Trim24 Myh10 Fhip2b Rb1cc1 Abcb4 Mycn Slco1a1 Uaca Epo Clock Abtb2
Akap12 Esrp2 hubb Lep Rpgrip1l Gstz1 Tbk1 Proc Metrnl Creld2 Pex7 Tnfaip3 Dtx1 Sgms2 Tgfb1 Phyh Fcgr2b Slc20a1 Ank1 Tcf7l2 Ctsl Foxp3 Mrps12 Fan1 Ccng1
Sod1 P2ry13 Mc4r Tet2 Fdxr Zfp871 Hint2 Map2k4 Slco1a4 Adamts3 Igfbp1 Onecut1 C3ar1 Prdx6 Lect2 Clspn Nckap1l Ccdc134 Sirt3 Aldh2 Gys2 Il12rb2 Cxcl12 Tnip1 Prkab1
Cys1 Upk1a Mrs2 Scp2 Aldob Ptprc Grn Sox17 Il4ra Retnlb Ces2a Xcl1 Ifih1 Coxfa4l3 Cyp2c29 Ikbkg Rnf139 Sptbn1 Chd2 Hsd17b13 Selenop Lgals3 Lif Adamts7 Sh3bp2
Il2 Pgrmc1 Col1a1 Agpat2 Cyp2c70 C4b Baz2b Klf15 Nfkb2 Cd44 Mug1 E2f2 Picalm Dusp22 Pilra Sptb Ces1g Ccr5 C9orf72 Pcsk9 Tnfsf10 Plau Sec61a1 Stab2 Rgn
Bub1b F2rl1 Ms4a7 Unc93b1 Klrc1 Hmox1 Ctnnb1 Pzp2 Mgat3 Tll1 Ttc7 Reg2 Vasn Nf1 Gfer Lat Cbs Sumf1 Rc3h1 Tnfrsf13b Adcy9 Rragc Prox1 Iqgap2 Socs2
Trim27 Tank Tab2 Tnfrsf1a Slc39a14 Stat1 Rbck1 Jun Pecam1 Mir122 Fes Jak1 Tlr7 Habp2 Ikbkb Orm2
